microRNA set: mRNA Editing
Species: Homo sapiens
Database: miEAA, miRPathDB Reactome mature

microRNAs (1):
hsa-miR-3605-5p
